# SRF (serum response factor) (part 4 of 6)

Organism: Homo sapiens
Source: GTRD 20.06
Method: at least one ChIP-seq meta-cluster of the factor in the promoter, -1000 to +100 bp from the transcription start site

Bound genes, continued:
ENSG00000217801, AFG3L2, RAB3IL1, ADRB3, RFXANK, LRRK1, PITPNA, ZNF785, BCKDK, LRRC15, PLEKHA8, ENSG00000264443, POLR3G, FLT1, GHDC, ZNF428, SLC35D2, SZRD1, EFEMP2, MPV17L2, LOC100506474, RNF157, ENSG00000224162, YTHDC2, ENTREP3,
VCPKMT, IGF2, ZNF529, RGS12, ARHGAP40, MIR3661, LINC00652, SMPDL3B, SLC16A6, GLRA3, C17orf107, TRAF3IP2-AS1, SLC38A5, MIR378A, CNST, ENSG00000273299, TUBGCP6, PID1, MS4A1, PLAT, ENSG00000279068, YLPM1, IRF2BP1, UBE2Q1, ENSG00000277324,
HOXC5, MALSU1, GTF3C2, TMEM132B, AL392046.1, DDX42, AL356859.1, CHD1, FARP1, PLEKHA6, STRAP, TATDN1P1, ENSG00000280890, OGFOD3, ACTR1B, KRT17, ENSG00000259685, BCL2L11, ATG14, GREB1L, AFF4-DT, LYRM7, RTEL1, CFAP410, SMARCB1,
CATSPER2P2, B3GALT5-AS1, MYRF, SSR3, SYT9-AS1, SOAT1, SAXO1, TLE3, ENSG00000225422, GPR42, TMEM184A, RNH1, COMMD7, NAA30, UBE2L6, ENSG00000234174, ENSG00000239899, KCNQ1-AS1, GAR1-DT, ENSG00000279865, TMEM150A, ADAM23, TMC4, AC087623.3, POMZP3,
GPR176-DT, MSRB2, ENSG00000213904, ALKBH3-AS1, RNF144A, EI24, ENSG00000226239, DKK1, ENSG00000215067, DHX16, MAPK7, SLC44A4, ENSG00000189348, COPS6, SNRPC, MAPK13, ENSG00000245904, ZDHHC8BP, ENSG00000257681, POLR2G, FRA10AC1, GFM2, ENSG00000269859, MIPEP, PSMD12,
UNC5A, C19orf48P, LINC02014, SLC35B1, GALNT13, E2F7, ADGRA2, SMC4, ADRA1A, RNU6-223P, PARVB, ABCA5, CFL2, AC012564.1, MFSD1, ENSG00000229473, STUM, TP53BP2, ENPP2, TTLL1, AL121578.3, TACR2, TOR1B, HSD17B11, MPLKIP,
WDR6, GLB1L, FRRS1, RPAIN, AIDA, SLIRP-OT1, MARCHF9, KY, TEDC2, ATL3, RELA, DYNC2H1, POMT1, ENSG00000230482, VAMP8, XPC, SHFL, LINC01726, RN7SL812P, LINC00682, SLC25A36, GART, ABCC10, ATR, TNKS2-DT,
PRDM15, MACO1, TMEM123-DT, FAM157A, BRME1, SSBP3, ARHGAP42, AC132872.3, ABCB6, AC092944.1, DHCR24, EHD3, CAB39L, AL137060.3, NUBP1, ENSG00000267334, LIX1L-AS1, SLC4A11, MCF2L2, INCA1, LAMC1, OSBPL10, PRSS21, LIX1, CCZ1,
TENT5A, EIF4E2, ANKRD20A11P, IFT74, CCDC63, KBTBD6-DT, NIPSNAP2, RBBP7, STX1A, SERPINI1, MAFF, MPDU1-AS1, ENSG00000225640, ANKRD24, ARMH4, AL117335.1, YTHDF3, RHNO1, TRIM25, WDR11, AC004803.1, HOXD13, NDUFAF7, GNAI2, RNF6,
SLC26A11, RPF2, IQCK, LINC01664, AL031432.3, EZH1, S1PR2, NSUN5, SEMA3C, MIR124-3, RNF213, NGEF, HIF3A, ENSG00000223653, PGAP2, CELF2, ZNF674-AS1, HINT2, CYP1B1-AS1, ZNF33A, ACER3, AL357127.1, SEC61A1, MIEF2, SLC7A1,
MDH1B, LIAS, RRBP1, DDX60, ENSG00000254010, FADS1, MIR4434, RIC1, LASP1, RNU5A-1, ADAM28, KALRN, PCDHGB6, ENSG00000236153, MYL3, DGKH, ENSG00000249738, BUB1B, C2orf42, HNRNPR, PPRC1, MCOLN2, ENSG00000253577, SPATS2, AL627171.1,
ANKRD17-DT, AL162386.2, ENSG00000248652, RFX8, AL359711.2, PLK1, MTMR9, LINC02268, AC098828.2, EOLA2-DT, RMP24, ENSG00000232118, TLCD3A, ENSG00000224321, BTBD1, CIZ1, MAP1S, RNA5SP324, THAP8, EMG1, FPGT, ABCC12, STX18-AS1, HOMER2, CNOT11,
CYP2AB1P, WNT3A, ANTXR1, MRPL38, GAS1RR, CTSD, MDGA2, KAZALD1, ARV1, VPS33B, VASP, MANCR, CEP55, USE1, CBX6, ECI2-DT, CYP26B1, ETV4, PXDNL, ENSG00000261227, DYNC2I1, METRN, POLA1, SLIRP, GCC2,
RNU4-2, CHEK2, IGF1R, TAGLN2, DELE1, PTPRO, CYB5D2, NUP98, RPL28, C22orf23, B4GALT1, EDIL3-DT, RARG, AC009118.2, LINC00229, GTSE1-DT, HORMAD1, FAF2, ATP6V1C2, NT5DC3, SEC24B, IGBP1, EFHD1, COA7, TMEM38A,
MIR5707, LRRC75B, FOXA1, CATSPER4, LOC115308161, IGF2-AS, CLTB, IGFLR1, SNRPA1, CREBZF, PRLHR, CCDC149, ZNF525, POU5F2, RABGEF1P2, CALR, MED21, CASP8AP2, TTC7A, KIF16B, AC074286.1, ENSG00000241146, DNAL1, USP8, ZNF100,
SNORD59A, ENSG00000271190, AP003068.3, ENSG00000237092, RTN4R, LYPD5, ENSG00000230630, GUCY1A2, AKR1B1, AL157832.1, MRPS2, PLCL1, SLC2A5, ZNF767P, CELSR1, CDHR3, NCKAP5L, TNNC1, ZNF74, ENSG00000229276, AC106874.1, AGPAT4, NOVA1, GCH1, ACOT8,
ENSG00000279259, PLRG1, AC008060.4, SNHG3, ELP1, CEACAM1, NAA50P2, RHCE, ESR2, ABCB8, AL162497.1, ACTR6, ENSG00000253125, DEUP1, NOX4, SAGE1, SEPTIN5, BTG3, RPL10L, MIR210HG, CIPC, GUSBP1, CYP4V2, ENSG00000259826, TRAJ44,
ENSG00000259863, ENSG00000271784, CAPN12, TNC, GPHRA, B3GALT6, SLC8A2, RAD23B, RREB1, PPAT, C1QTNF2, ENSG00000236021, KIF2A, ENSG00000270549, CAND1, PRPF38B, TRGV3, RPS6KC1, FAM66C, ENSG00000254699, TMEM259, ENSG00000269646, COPG2, KLHL18, ENSG00000254080,
AC007922.1, EPB41L1, AC010401.1, SH3RF1, CATSPERG, AC005523.1, DPF2, ENSG00000223546, UBE4A, RFXAP, LRATD1, SEPTIN3, AARS2, TAX1BP3, EIF6, RPAP2, ATP2B1, WDR27, COQ4, ZNF829, RENBP, RNU1-154P, AC004771.4, TRBV8-1, TLX1NB,
LPAR1, SPINK2, CISH, CFAP74, TEAD4, TTPAL, DNAH1, ARL2BP, ENSG00000260493, TUBA1B, NPAT, ENSG00000260404, SMIM10L1, PREX2, RNF20, DEGS1, TAF5, BBS4, AKR1B15, STRN3, SUMO3, LARP1, AP2B1, HTR7, GRIK3,
AC068831.6, YWHAQ, CEP112, RBIS, TUBGCP2, ALKBH3, CD6, ETS1, NAA50, AP005137.2, H4C16, CCN1, CD151, PLA2G6, ENSG00000264772, ERRFI1, PDCD11, COX19, MASTL, PCDHB7, NDST2, MAPT-IT1, LTC4S, DNAI7, MGST1,
ENSG00000178636, PIWIL4-AS1, AC092171.4, HMX2, NAA60, ENSG00000271361, ENSG00000271741, STEAP3, AC006116.9, PARPBP, TIGD4, P3H2-AS1, ENSG00000244627, UNC5CL, GRM7, LINC01392, IFFO1, MFSD12, SDHC, PLCD1, LIPA, NDOR1, AC005225.2, FGF12-AS1, SH2D3C,
KCNC1, EGFLAM, ALOX12P2, AP003467.1, AC017083.1, ARL6IP1, PHF24, SLC27A5, ENSG00000204060, TREX2, NOP56, RPS4X, INPP5F, ENSG00000250910, LPAR3, LGR4, ANKHD1, H4C8, CENPB, FUNDC1, CHRNE, SKIL, LINC02418, NQO1-DT, RBM23,
MIR3659, SYNGR2, PIGC, RIPK2, PRORP, TNS4, MIR3912, USP46-DT, AC104564.2, SH3BGR, LOC105369885, SSBP4, ACY1, ANO3, MIR378D2HG, CEP70, ERCC2, ENSG00000224311, HDIP1, SPACA5, CACNA1G-AS1, AC007881.3, MCRIP2, EEF1A1P23, ACTR2,
OMA1, RBFOX2, RN7SL30P, TSC1, ENSG00000257433, SRCAP, SCGB2A2, SLC25A35, HSD11B2, ENSG00000253266, ENSG00000251151, ENSG00000213228, SLC12A6, QSOX2, ENSG00000248926, PSMG2, FAM193A, PMS2P3, GRPR, TM4SF18, ENSG00000277427, RBPJL, SNCAIP, BLOC1S3, SLC2A6,
ESR1, VPS18, PYROXD2, BRF1, NME1, RPP14, AC083880.1, TGIF2, CIAO3, ERCC4, UBAP1, AKT1, CCDC192, ROM1, MAX, NDUFB11, EIF1, DMC1, ZKSCAN8, LOC124909376, ISOC1, DUT-AS1, TCL1A, DUSP12, WDR55,
PNRC1, RN7SL342P, AC104564.3, CHTF8, AC125613.1, MIR4727, ENSG00000242073, MED4, ADCY6-DT, CAPN15, GLUD2, AC243585.2, SIK3, SHISA6, MICOS10, AC018558.1, SACS, MRPS7, ZNF823, SQSTM1, DOK6, ENSG00000255507, AL109741.3, CFDP1, MYG1,
LEMD1-DT, NCOA6, COL20A1, ENSG00000255966, RTN4RL2, AC127002.2, TMPO, AC067817.1, ARRB2, YIPF2, ARID3B, BPHL, UTP23, COPA, FGD3, MATCAP2, DNASE2, KIAA0825, ENSG00000186448, RNU6-433P, ENSG00000279322, RUBCNL, AC016773.1, MGC16275, ETNPPL,
FUT8, LINC01322, CCDC196, RLIG1, MKRN1, SV2B, CCDC83, GPS2P2, ATP2A3, ENSG00000237436, ZNHIT6, EPRS1, GSX1, CFAP100, CHMP4A, ENSG00000276576, ENSG00000261886, PHLDA3, AARSD1, AL807740.1, UPF2, ANO6, SAP130, MIER3, COL4A3,
CCDC9B, IDE, ENSG00000246889, PCDHB17P, CCNDBP1, CASP7, ENSG00000277460, PACC1, ENSG00000272556, INSIG1, AL391262.1, CCKBR, AC008736.2, SNORD42A, COQ5, ENSG00000272273, BCAS3, SATL1, NEK7, MEPCE, SNORA14B, NEK11, ENSG00000272277, ENSG00000233509, LOC124901405,
SLC25A11, SMARCD2, TMEM9, RPL7AP37, AC015813.4, BOD1, MISP3, GLTP, MAPK4, CA9, ENSG00000233975, ADD3, PDCD2L, SLTM, ATP12A, CDC14A, VAMP7, HHIP-AS1, ULBP3, TSR3, TMEM123, GAPDH, ZNF276, RPL39P28, KPNA3,
RFX7, ZNF165, DCTN6-DT, MGMT, SLC38A12, CCDC69, GABRA6, PJA2, LRFN2, ZNF530, ICAM4-AS1, ASNS, ARHGAP24, CASP6, GRWD1, APBB1IP, AC011374.1, AC022007.1, DVL1, MIR3913-1, ZNF782, ENSG00000230530, PRODH2, TRAK2, AP001922.6,
BAZ1A, SLC48A1, AC104187.1, CDC20, ZNF502, SLC66A1, PHF6, DCLRE1B, ENSG00000279329, VPS26B, CDC123, ENSG00000234336, SEMA4D, LOC105369306, CCDC28A, AL355490.2, CEBPB, LMO4, SPIN2A, LOC124903629, TMEM256, DESI2, ENSG00000233047, MAP3K15, FOXC2,
ENSG00000256566, DHRS4L2, LYPLA1, MIR34B, UPP2, NMRK2, DHX30, PAX7, ENSG00000174840, GNB2, HERC3, CLSPN, PCDHA10, ZNF562, PYGB, ENSG00000283186, NCBP2L, EDIL3, ENSG00000234961, AC016383.1, URI1, AGBL5-AS1, PPP1R18, MIF4GD, ZDHHC15,
RASGRP1, CLBA1, ENSG00000267265, COL26A1, CPLANE1, ENSG00000257800, PSTK, ENSG00000258623, ENSG00000232546, ENSG00000265179, RNU4ATAC, MPST, FANCI, MRPS9-AS1, AL109811.4, DSP, RN7SL369P, AUNIP, DGCR8, SAMD8, EXOC3L4, AL353771.1, LOXL3, ANKRD11, ALDOA,
PPIH, LAMTOR1, DIO3OS, SCFD2, AC008734.2, NSMCE4A, ENSG00000223741, PHLDA1, PDXP-DT, OXNAD1, ACAD11, PRR12, NDC80, SNHG12, CBX3P2, PRSS56, KLHDC8A, AC093484.4, NOD1, CABCOCO1, GTF2I, ARVCF, BANK1, BCL2L10, EZR,
RN7SK, SNX22, STAMBPL1, MERTK, HOXB3, LOC107985122, PALM2, SCARNA17, PMS2P4, AC021491.1, TUBB3, MRPL48, GABBR1, RYR3, GSTM4, ZNF250, ADCY10P1, CSTP2, PROKR1, ACAP2, STK35, ZNF808, LOC105369167, TRBV20-1, LINC01140,
SFSWAP, RSAD2, RAP1B, LOC105376805, ENSG00000254929, VRTN, LRRC37A17P, WDR91, IFTAP, ERGIC2, USP34, ENSG00000258964, ENSG00000272752, GTPBP6, PXYLP1, LYRM4, INPP5A, ENSG00000236834, ENSG00000233246, STAG3, MOGAT1, TMX3, ENSG00000268107, AAMDC, ZDHHC8,
KLLN, RNA5SP280, MPG, COL14A1, WASL, ENSG00000248127, UBXN2B, BOLA3-DT, PKHD1, AL138831.2, ZSCAN29, SIX1, MIR4470, FOXA3, FBXO33, MUS81, ENSG00000269307, VPS35L, MTX2, DNPH1, ENSG00000272269, DYNC2LI1, TRIM24, EIF4E3, MYO10,
MET, ENSG00000240790, ASB16-AS1, RNVU1-31, UQCRH, NME7, PRRT1, ENSG00000248884, GPHN, DCLK1, ENSG00000248288, AC009292.2, SF3A1, PSMD7-DT, CPNE4, RNASE4, LINC03143, AL135936.1, SLC25A25, DDX27, PRDX3, COL19A1, TIGD6, KIF18A, DVL2,
GLIS2-AS1, CCDC144A, MYL6, COL16A1, TIMCC, ZMYND10, NDNF, NME5, PPAN, HOXA1, SNORD26, TADA1, SUN5, FHAD1, MYO5B, FOXO3, AC104123.1, ENSG00000268400, CBFA2T2, PLEKHO2, NRXN1, C2CD4A, MT-TL2, MAP3K8, AC097358.2,
C3, B4GAT1, TACR1, ENSG00000235083, ZFP1, ENSG00000257545, LINC02008, CKS2, EML1, SPTBN4, ZSCAN16, CERT1, WWC1, LOC105374524, SNX2, SRSF3, LZTR1, OXCT1, FOXA2, FOXO4, LNCATV, CDK17, ENSG00000267375, AL080276.2, VSTM2B-DT,
OR12D3, BTBD6, ZBTB34, ENSG00000259130, METTL13, Y_RNA, LOC105370921, TNPO1, ZNF708, BLOC1S5, ENSG00000278144, FAM241B, NPY1R, FAM124B, ELOVL7, MIATNB, ATP8A1, ORC3, AADACP1, CHPT1, UBE2I, ENSG00000269054, RABEP2, ENSG00000254554, VIM,
TMEM266, MT-CO1, EOGT, FKBP1A, EIF5A2, ANKRD62, PTK2, CSAD, ENSG00000255136, ADAP1, ACSF2, COPS8-DT, AC023790.2, PCAT7, DNAAF10, ACAP3, IL17RB, ENSG00000243828, SHOC2, ERG28, FBXL6, HECTD4, ENSG00000255267, CENPI, NAV2,
LINC00654, SUPT7L, ATP13A2, SCARNA16, RPS16, MIA2, ENSG00000178882, ANKRD1, EIF5, MYCBP, AL133387.1, TMED9, SUGCT, ENSG00000279602, ENSG00000279491, MBP, RBM27-POU4F3, PPP1R3D, FAM171B, ATPAF2, HECA, DCAF4, SPRY1, RPSAP71, PSMC1P5,
MTHFD2, IPO5, RELL1, KCNH2, CLIP2, SMPD4BP, DNAJC3-DT, MOXD1, ARHGEF19, HMGB2, SPAG17, ENSG00000249669, MRPS25, ZXDC, DYRK1A, PSAP, MYL11, PRRX2-AS1, KIF9, CEP290, CCR7, SMARCD1, LRRC37B, ARHGEF2, CDC42BPB,
RBM14, ENSG00000267952, LYPD6B, AC015917.2, IGLV4-3, THTPA, TATDN3, MIR449C, TMEM179, AQP6, HTR1E, IGLV3-32, ZDHHC5, WWP2, ENSG00000279164, CPLX2, ENSG00000226212, COX10, MANBA, ENSG00000223612, SNRNP27, ENSG00000271853, ENSG00000264845, C5, RN7SKP12,
RPL36A-HNRNPH2, ENSG00000269145, ZNF747-DT, LINC01963, RAP1GAP, EGFR, RNU6-1337P, SIPA1, TRAJ20, SSBL5P, ADGRE3, ARL13B, CORIN, ENSG00000254233, ATN1, AC020978.4, ENSG00000254893, IFI27L2, LSM12, GCLM, POPDC3, PXN-AS1, NFKBIZ, MYL12-AS1, FASTKD3,
DEPDC1, ENSG00000279378, CDK19, IGF2R, ZNF8-ERVK3-1, ENSG00000262302, EPM2AIP1, FBXO46, LCAT, KCNK2, SNORD116-3, LIN7B, CRAMP1, ZNF25-DT, GBA2, FN1, FYRD1, BCL7C, EIF1AD, NSMCE2, DHRS11, NIPA1, C16orf89, CCDC121, KCTD8,
ENSG00000233929, NPHP4, FNDC11, PRKCA, PSMC6, AC025287.2, MALT1, KCNIP2, CORO6, CDK5R2, SLC6A8, PLIN3, TMED10, ZNF878, SEPTIN4, SRSF9, DUSP11, ENSG00000270598, IL17D, COMMD5, HSPA2, AC062004.1, TLN1, NUDC, AC128709.1,
MRTO4, CGNL1, TP53BP1, HS2ST1, RNASEH2A, TMEM87A, HAUS2, UBE2A, RRS1, ERCC1, ENSG00000269954, AC010547.2, KHNYN, RPS11, AC021188.1, LBX1-AS1, YME1L1, JUN, BBS10, STX4, ENSG00000216775, ROBO2, FO704657.1, PCDHB16, EFCAB6,
PPIL3, RTN4, RNU7-103P, IRX5, VPS37B, PPM1M, AC025165.5, ATG12, AC073314.1, POU2F3, KIAA2012, PTPN4, MAP2, EDRF1, DVL3, FBN2, MIR3185, CPD, AC092120.1, ENSG00000259669, TRIM11, ZCCHC14, AC117500.3, ENSG00000236491, ENSG00000262681,
BTF3, MKRN2OS, MAML1, SNHG25, ABT1, POU2AF1, CCDC92, CLPB, ENSG00000272994, USP32, PKIG, AAK1, NGF, LCA5L, ENSG00000260000, AC079305.3, POC1B-GALNT4, ENSG00000227486, ATP5F1A, TWF1, MMP24OS, TMEM50B, CXorf58, MSH6, RFFL,
PLBD1-AS1, HMSD, ANXA4, MIR7-3, CDC37L1-DT, CYP2R1, MTCO3P12, TONSL, BMP7, PEMT, ZGRF1, SS18, ENSG00000259498, FST, PAFAH1B3, AC015967.1, AC013762.1, CXXC1, SMIM29, C6orf89, ANKRD36BP2, MCOLN1, NPM3, EFR3B, SPEG,
RNA5SP21, RPS13, LINC00609, RN7SL815P, DDX11L10, VPS35, ZNF318, ZNF8-DT, PHETA2, KANK2, PRELID3B, SPATA24, MINDY2-DT, GGACT, CLEC17A, PRSS46P, EP300-AS1, AC239868.3, ZZZ3, PLXDC2, NANOS3, PTPRZ1, NAGA, TRAV12-1, APBB1,
SFR1, FOXM1, PANK1-AS1, SF3B4, DUT, TLX1, SHROOM3, FGF8, DENND2B, MIR3199-2, AC078929.1, CGGBP1, CLN5, ENSG00000269388, ATXN1L, HMGCR, RPL27AP6, LINC01535, PYY, TMEM37, ILF3, BCAT2, HYAL2, PTBP3, RN7SL209P,
HECTD3, KANSL1L, LINC00706, EMC9, BLOC1S2, ATAD5, AL162412.1, ENSG00000245552, TECPR2, RNF126, TSLIG3B, ABHD14A-ACY1, ENSG00000231909, SCAMP1, ALYREF, ENSG00000277502, FNBP1, RNF7, TTLL12, TRPC6P5, C9orf72, DIPK2A, DNAJC30, ZBTB8B, ENSG00000259348,
LINC01275, DCDC1, HNRNPL, GLIS2, KIAA2013, FGF12, TRGV2, CA3, FAR2P2, NTRK1, CUEDC1, AC083843.2, C11orf98, RTRAF, ENSG00000277112, DOCK7, ATXN2L, LINC02716, LOC100996437, MIR3155A, ENSG00000261427, LINGO1, SNHG16, LRRC47, ZNF423,
STON1-GTF2A1L, ABHD15, PANX1, BDH2, FBL, NMRK1, IMPA1, PAX6, FAM174A-DT, MYO1C, EPHA5, NAF1, PSMF1, ACCS, DYNLL2, ZNF398, LOC105373496, SLX4IP, TRAV18, ASH1L, NEK8, ENSG00000229498, AC055716.3, ARHGEF25, ENSG00000270868,
LINC02280, GLIS3, SIX6, ITGB1, SLC19A1, RNF227, PRRC2A, FRMD3, CCDC91, ACBD7, LOC124900375, NHEJ1, KCNJ10, LOC124900557, LOC101927822, MICOS13, AC011333.1, RCOR2, SYNCRIP, ACSL4, VPS37C, TNFRSF8, PEX12, FAN1, RNF166,
DNAH6, PEX14, TRAJ23, STX2, EDARADD, ENSG00000235013, DCUN1D2, PDAP1, CRK, AC009061.1, H1-9P, SPOPL, SH3KBP1, GFRA1, ZNF341-AS1, RBBP9, MT-ND1, IER2, RIMS3, ENSG00000268744, ENSG00000234688, CDC37, ADCK5, GOLT1B, PDGFC,
SMOC1, LOC124903931, KHDRBS2, ETNK1, RPS27A, CDIP1, BSCL2, TBX20, ACOX3, RNF2, PPM1L, NEDD9, ANXA2R-AS1, PIWIL4, SNORD118, ENSG00000229421, ARHGAP9, GPC5, ENSG00000233487, PARM1-AS1, LRP4, RIOK1, PAGR1, NFE2L3, TENM3,
MPP3, ENSG00000283010, TMEM61, ADRA2C, UQCRB, MSRB3, STT3B, AC114803.1, AL356489.1, MAU2, AC025252.1, MEIS1, HAT1, AL162713.1, TCERG1L, SYT14, DOK3, AC139493.2, RPL7P3, NCKAP1L, AC108142.1, RPL21, LAMTOR4, LINC02870, PLAUR,
RALY, MT-TN, NDST3, SLBP, MRPS31, CDC50A, FUT1, SNRPB, KDM5C, SCARF2, ENSG00000251535, FXYD3, RAB8B, SERPINA7, TXNDC9, RACGAP1, ADD1, SENP5, TMEM18, BAG5, AGFG2, ENSG00000254262, ENSG00000232162, ENSG00000244573, RAVER2,
ENSG00000278822, PSME1, ADAMTSL5, GTF2H3, TMTC2, WLS, AL662844.3, DDHD2, DXO, ENSG00000233806, ACSS1, ANKFY1, RGPD8, NEBL, ARRB1, CUX1, TLR6, ENSG00000269110, ENSG00000229922, COBLL1, PELI1, ZBTB20, AL121985.1, DGKD, HS3ST5,
PDGFA-DT, GANC, COL4A4, ALKBH8, COX14, SAMD5, ENSG00000252139, EIF2S2, RBPJ, CNOT2, RNU6-564P, NR1H2, SNHG26, PPM1D, NOP58, DTD1, PPP1CB, AUH, KLHL22, NXT1, ENSG00000273154, NPAS3, INTS3, IFT22, ENSG00000279174,
PARS2, MSANTD2, ENSG00000230515, PDCL3, KCNS3, ORC1, TARS1, EFNA4-EFNA3, PFDN2, SLC66A3, DRAM2, PLEKHF1, KCNJ3, SLC16A3, CCDC9, FNDC3A, TRIB3, AL358613.2, FANCD2, APOBEC3G, PTRH1, PDE7A, FBXL20, TBC1D9, UGCG,
SERPING1, ENSG00000234775, AC092807.3, PDE2A-AS1, STARD10, IL6R-AS1, TNFRSF18, ENKD1, AC005618.1, UROS, SCO2, STK33, RBBP4, NAPA, ENSG00000246560, TTC39B, MIR132, PPP2R5D, SDAD1, RBX1, LRRC8B, RN7SL521P, FHIP2A, PMS2, AC242426.3,
GPLD1, PSMD3, ENSG00000226964, CYP51A1, RPL21P25, CSNK2B, CCDC57, EIF3D, SYNRG, ENSG00000223935, RPA3, LARS1, AMT, HFM1, LINC00466, XBP1, SFN, CLN8-AS1, MIR4515, CEP170B, CCDC144NL, MIR5787, PTENP1-AS, BEND5, MYOCD,
AC138466.1, CFAP418, NTAN1, UIMC1, RPS28, ZNF542P, ST3GAL4, INHBE, ANKRD54, CALM2, PHLDB1, ENSG00000229944, CD109, TBC1D10C, QRICH1, SMC5, TBCA, NR2C2, DNAJC13, ZSCAN9, CHD5, MT-TH, SLC6A2, CD99P1, ZNF702P,
SUCLG1, ZSCAN18, CPOX, ENSG00000279711, HCG25, AC027644.3, ENSG00000223473, TMEM186, ENSG00000260057, KCNK4-CATSPERZ, KLF2-DT, AL355075.4, NIPAL3, FNBP4, MMP14, NR3C1, SLC35A3, C9, RNF167, HSPA1B, NFAT5, TMEM178A, ENSG00000264545, LOC102724135, AC011498.1,
LMF1-AS1, SEPTIN7-DT, GNL1, CHCT1, PPP1R7, KREMEN1, MTFR1L, LOC401703, MAGOHB, RBCK1, ATRX, PRPF38A, ENSG00000254042, CLASRP, SETBP1, ATP1A1, VN1R90P, B3GALT5, SPATA7, HOOK2, ENSG00000257252, STON1, ATP8B2, ENSG00000260944, RPRD1B,
NEURL2, HELB, TNS2-AS1, ENSG00000203441, NXNL2, BRCA2, PCDHGB1, AC008686.1, ENSG00000279125, DGCR6L, VSNL1, PPP4R2, ENSG00000272662, EID2B, GRK5, ZBTB26, ENSG00000206828, SNORD14E, CEBPA-DT, DDX3X, TOMM20, AP1M1, CDK2AP1, SOS2, SRD5A3,
AC093248.1, RPL21P122, FAM218A, SRP19, POP4, KIAA0408, NDUFS3, NYNRIN, ITGB3, ATP1A1-AS1, ENSG00000253966, IGF2BP2, LOC101928093, RWDD4, CTNND1, PDLIM1, TYW2, MIR34AHG, AC005786.2, NCEH1, NPIPB2, TMCC1, ZNF589, CFAP57, ZSCAN22,
EMBP1, NR2F2-AS1, EEF1AKMT2, IGDCC3, ZNF324, CGB7, RNA5SP532, RPGRIP1L, SLC25A32, ENSG00000277542, MAP7, ENSG00000266824, ENSG00000236269, LOC105370532, ENSG00000197943, ENSG00000245958, PIN1, CACNA2D4, CIB2, ESRP1, RAB30-DT, C2orf69, AC034213.1, CAB39, MTFR1,
ENSG00000231802, EIF4E, METTL2B, LRRC1, SNHG15, PRDM6, ZNF112, LINC02098, SUGT1P1, ATG101, MVK, COQ8A, NFE2L1, SETDB1, TMEM214, SLC75A1, ADRA1D, RDUR, SLAIN2, SCYL3, SPTAN1, ZMYND19, AL445248.1, AC009961.1, RCAN2-DT,
ACER2, ENPP1, MAPK8IP1, TMEM98, CABP1, MIR942, ENSG00000259923, ENSG00000230866, PISD, TSPAN17, LINC01159, EVI5L, SLC39A7, GINS3, EEPD1, SIRT6, PRRT4, PDLIM5, CAPN8, SEMA7A, BIN1, ENSG00000266981, ZNF738, ENSG00000257839, IRF9,
ECHDC2, DUS1L, GPR89P, DNAJB5-DT, OTUB1, RAP1GAP2, SLC7A2, FBXO5, TMEM205, ZNRF2, P4HA3, AP001453.1, ZNF585A, DYNLT1, SDHAP1, CUTC, CRYM, AC027031.2, ENSG00000228917, ENSG00000250222, ZNF768, BECN1, CDC42SE1, ABTB2, IRX3,
ARIH2, AL139384.2, PRKCZ-DT, LIMS1, ITGB8, PFKFB3-AS1, NOP16, PTPMT1, SPRR2D, SLC9A1, ZFAND3-DT, PLK3, MDGA1, ENSG00000255968, TAMM41, PEA15, AL021026.1, AC121338.2, PMM1, CRYL1, ZNF491, SHROOM1, LOC124903750, LRP3, AGO1,
ENSG00000227313, TIGD2, MRPL36, MARVELD2, ENSG00000224418, SRRM2-AS1, ENSG00000282836, FAHD1, TMEM147, MIRLET7IHG, CHST11, ENSG00000235363, SETD1B, SPOCK2, ENSG00000280400, PANO1, IL17RA, AMER3, DAD1, HDAC10, SYNGAP1, ADAM17, ENSG00000226945, C1orf220, DUSP5,
RSPH3, HUWE1, ENSG00000255198, RMC1, GALNT3, CNOT9, TESPA1, LINC01426, NUP210, SNORD12C, PC, P2RY2, C3orf38, RUVBL1-AS1, CDH12, OSBPL7, CRIP1, DDX23, ZNF239, LINC02901, SLC30A5, ZNHIT1, ZNF528, MESD, UCHL1-DT,
SF1, MIS12, NKX2-5, TOMM70, CD82, AL662844.4, EIF4EBP3, Z99774.1, NPY5R, CIRSR, RXFP3, PACSIN2, ENSG00000267120, SLC35B2, CSHL1, DKKL1, TRG-AS1, XPR1, UTP14A, HS1BP3-IT1, LOC375196, PPP1R16A, NFE2L2, AL008635.1, DEPP1,
ELOA, ENSG00000280778, SLC15A4, DCAF6, ZNF317, AGTPBP1, PDE6B, HEATR5A-DT, RNU6-559P, AC011466.3, TNFRSF10D, LOC101927413, JPH3, AC011484.1, ENSG00000237705, RAB11FIP5, TRIM13, PGAM1, MYORG, TRAV39, ICAM5, LRRN4, FXR1, SNORA24B, SPAST,
ELL2, RDX, SELENOOLP, ENSG00000226954, FAM107B, GINS4, MAMLD1, AVPI1, CASP2, MIR133A1HG, RAB5IF, RNF13, TIRAP, THAP1, MATN4, ZPBP, MRC2, ZHX3, ADAMTS14, SMNDC1, E4F1, BCAN-AS2, CDK7, ENSG00000277602, ZNF461,
COQ9, LINC00240, RN7SL771P, LINC01890, LINC02257, CD320, PITPNC1, R3HCC1, AL161937.1, CARM1, AP001363.2, ENSG00000233720, IL17RC, ODF2L, ENSG00000230641, LOC112268411, AC010654.1, LARP1B, SSRP1, HYI-AS1, AC138207.4, RPS20P28, TFE3, MIR4779, LOC101927708,
ENO1-AS1, C3orf49, JTB-DT, FIS1, ERMN, DCTD, LRRK2, ENSG00000274322, PPIF, ENSG00000273961, CFAP68, ENSG00000256028, FAM107A, CREBRF, UBQLN1, RPUSD2, TCEA2, ZFP36L2, TMEM187, MRPS6, CFAP61, ATP5MF, KAT7, FBXO10, C19orf73,
SMARCC2, DMAC2, GIT1, DGKG, ENSG00000253455, ENSG00000268267, AC020743.2, MRPL30, RPS2, MRPL28, SSU72, F7, H3-3B, DDX19A, ENSG00000265818, MARVELD1, MIR5008, MIF, RHOC, ENSG00000273184, SF3B6, GBP1, ENSG00000261761, KIF26A, ENSG00000229715,
ABCA6, YY1, ZNF271P, ENSG00000260927, FHL2, MAGEB1, RGS6, ENSG00000260874, POLG-DT, ENSG00000216966, TJP1, CYB561D1, RAMP3, TPPP3, CAMK2B, LOC102723831, SH3BP1, HPS3, PYHIN1, INTS12, RPS15, HOXA6, SNORA50C, WBP4, AC114546.2,
ALDH7A1, ZNF141, AC090630.1, CCDC12, ZNF451, HNRNPK, COX18, ENSG00000235361, FAT3, SLC35C1, PNRC1-DT, DYRK1B, ENSG00000256073, GPR180, TOB1-AS1, KCNG3, CELF6, ENSG00000279410, TEX11, C14orf39, AL513324.1, FUBP3, TXNRD1, C22orf39, DEPDC7,
SLC35A1, ENSG00000272162, MAD2L2, ENSG00000267264, AL121845.4, LSM8, KRR1, AKAP12, ZFYVE9, MIR4650-1, NDUFS8, SLC10A4, AC121764.1, RECQL5, GXYLT1, GALNT8, ENSG00000251569, SH3GL3, GAN, NOS1AP, GPN3, MARCHF10, DPEP3, HS3ST1, TMEM72-AS1,
PFDN6, CD163L1, THAP9-AS1, OSTF1, GID4, SVIL, ENSG00000261522, CRTC3, HACL1, ANKRD23, TSSC4, FAM76A, AC022364.1, ETNK1-DT, ZBED6, GSK3B, SCRN3, INTS13, ENSG00000273049, AL021578.1, RPL31, FAM53B, CFAP276, SSR4P1, INPPL1,
TBC1D17, ETS2, SAP25, ENSG00000164053, TESC, POM121C, RBM11, PER2, ENSG00000231881, PREB, ZFP36, IQCM, GMCL1, VAMP1, LAMB3, RAB17, NUP50-DT, DOC2B, ZFX, PUS7L, CDYL-AS1, HMBOX1, AL132801.1, ENSG00000237073, DPF3,
AC004637.1, DNAI1, IFNLR1, RGS9BP, ARL2-SNX15, ENSG00000250622, MFNG, ENSG00000255835, ENSG00000231625, TSEN54, EXOC5, SMAD5, SEC24C, LOC105369187, JUND, TMC6, IMP4, PPAN-P2RY11, PPP2R5C, ENSG00000281126, MT-ND4L, RBP1, PSEN2, EWSR1, ENSG00000281656,
FAM167A, FBXO7, AC064836.3, RNF38, CMPK1, PHTF2, TMEM229A, CNTNAP3C, LRIG3-DT, UBE2Q2P7, ELOVL3, RXRB, RADIL, LOC101929536, STK11, CLPTM1L, PRICKLE1, RPS23, FER1L4, CDKN1A, LNCOC1, KCNK3, AC008522.1, ATF6, SESN1,
ICAM1, PTMA, SYT10, LINC01970, ZPR1, ZNF527, TNFRSF1B, CMTM5, LINC01910, IFI35, CATSPERQ, TBC1D30, AL136164.4, MIR4482, ENSG00000259943, RN7SL214P, CD58, UNC50, UQCC5, NDUFS2, STAM-DT, RGS10, B3GALNT2, PGAP4, SPSB1,
PLS3, ATP8B1-AS1, RBM47, MSANTD2-AS1, HSD17B7, SLC35F5, WDPCP, PLEKHH3, ARL14EP, PIGW, BRI3, CACNG2, COX16, ZNF852, SPTLC2, CNGB1, DLG5, CCDC40, ENSG00000250195, FAM133B, SLC35G1, LINC03051, ZMIZ1-AS1, TTC12, AP3B1,
C1D, RN7SL346P, DHFR, AC099508.1, LBHD1, ALKBH5, ZNF652, SNAPC5, AP001107.3, TTC4, PALS2, ANAPC11, RNF150, RAD50, CANT1, CPSF1, SP110, LMF1, WASHC2C, PSD3, R3HDM2-DT, CDK4, DYNC1I1, HMGXB3, ENSG00000269181,
SCYL2, RPS17, ZNF780A, AC074237.1, MAT1A, TNFRSF19, SLC25A22, SLC22A14, AC022113.1, PTPN9, ZNF439, MIR762HG, C17orf114, AC104662.2, SCARNA11, SNORD48, MRPS31P5, AC096649.1, FBXL9P, WASHC4, SLC5A4-AS1, EIF3G, ADSL, COQ8B, CASZ1,
LINC02028, PIK3AP1, CIAO2B, BCAR1, BPTF, RAD51, TGM2, TTC5, PTTG1IP, AP001412.1, IPO7, SYNM, LINC02498, UBAC2-AS1, DPP8, ECEL1P2, ADCY3, LINC02609, AC131391.1, AC013565.3, DECR2, MAP3K2, KPNA5, RNA5SP323, EXOC3L1,
AP3D1, DHRS4L1, MRE11, ZMYM1, DTNB, DIPK1B, ENSG00000258445, PITPNA-AS1, KIF4A, MCM2, IMPG1, TRIM45, LINC01781, KIF20A, AKT2, APOBEC3F, CD80, FAM157D, LINC02366, JMJD6, AC010271.2, TMEM74B, ACADS, ENSG00000233058, EIF2A,
WNT1, ENSG00000260411, LINC01149, PWWP3A, USP24, ENSG00000242337, ZKSCAN2-DT, TMEM191B, GUSBP5, PAM, CDC20B, WWTR1, RTKN2, KRT20, ENSG00000260007, BAG4, HUNK, SCN2A, ZNF860, NAB1, SNORD18B, AL513320.1, SGCZ, PYDC1, SELENOF,
LINC01031, FZD2, AC004069.1, MEX3A, OPN4, H3P20, SP4, PSMD2, ZNF609, DNAJA2, KDELR3, SCAND3-AS1, ZNF189, ZNF490, LOC105372988, PTPN11, ENSG00000257622, ENSG00000250770, EPCAM, REEP4, ASB6, PIERCE1, MMP10, RPP25L, OFD1,
BMP2K-DT, NANS, P3H4, EDEM2, ZNF433-AS1, METTL24, RPPH1, ENSG00000235280, CBX4, TRIM35, CERS6, NUP214, DANCR, TBC1D12, MT-RNR2, NKAPD1, APBB2, MYO1G, GCN1, THBS3-AS1, DCAF12, RAB7A, ENSG00000266036, ENSG00000242791, PTPRS,
PRKAA1, H2BC9, FARS2-AS2, RNF185, PPIP5K2, DAZAP1, ZNF778, GET3, MAP3K7, PROX1, UHMK1, RASSF5, TINF2, ATP10B, ZNF121, SLC26A9, TRABD2B, GNAZ, AC018730.1, RN7SL698P, AC110769.1, ARF4, CHD1L, FOXK1, CITED2,
ENSG00000240006, DDI2, ENSG00000255439, PCDHA3, ZNF699, ENSG00000230899, MEF2C, KIAA0319, MIR548AL, CDC42BPA, KDM2B, ZC2HC1A, LOC124900275, ENTPD6, ENSG00000226048, AC073912.2, ENSG00000257125, MAF1, CTB-30L5.1, ENSG00000214826, ENSG00000249189, GFAP, ERGIC3, ZBTB4, PTH2R,
PLCXD1, BOLL, GTF2F2, SEMA3D, EXOSC1, ZNF841, NAP1L4, PAX9, ENSG00000259349, SLC45A4, ZNF862, TAPBPL, CSTF3-DT, PIP4K2A, ANAPC7, UQCC6, PCCB, ZNF575, NBPF3, RPL13P5, NEK9, LINC01964, AC027243.1, C19orf47, FAM111A,
AP000350.5, LOC105370061, SGSM2, ENSG00000227110, RSRP1, MIR212, GRAP2, AKAP1-DT, ENSG00000263370, LRMDA, VPS13C, UBN2, CRISP3, AL355870.1, GRID2, CIAO2A, TRAPPC2, DAXX, LMX1B, SENP8, GSAP, RAB11B-AS1, ENSG00000227008, CCT5, RCL1,
AC112236.2, SNX10, RPE65, ENSG00000260338, ZFYVE28, QRFPR, DNMT3B, PLEKHJ1, BLZF1, TM4SF19-AS1, SCHIP1, KARS1, ENSG00000253633, RAG1, URGCP, IFT172, AC068234.3, USP33, AC008738.1, SLC25A51, NOCT, SH3YL1, AC008438.2, TUT7, ZMIZ2,
SLC2A1-DT, IKBKB, ASGR1, UBE2Q2P1, DLGAP4, AL928654.2, ADGRL2, MIR3936HG, RRP12, TOX-DT, SOX11, LRRC46, SLC6A7, AIPL1, UBE2G1, DAPK3, ZNF22-AS1, RNU6-490P, FRAT2, RNU5F-1, DDIAS, IGKV6-21, ENSG00000235151, ENSG00000271526, IGF1,
AP000944.1, GXYLT2, EVA1A, ZNF781, MED28-DT, PTPN21, ANKIB1, AL021878.2, LILRB3, GGA1, CDK5RAP1, PPFIBP2, LINC00910, ENSG00000226747, YRDC, AL117378.2, ALDH1A2, TRIM37, NDUFV2, MAIP1, NLRP1, XPNPEP2, ENSG00000249898, PYCR2, SLAMF7,
ENSG00000264668, CNRIP1, METAP1, APP, SEPTIN1, TBC1D8, AL359710.1, GPS2, COL6A4P1, MRPS14, SLC36A1, RNVU1-15, MRPL34, SLC37A2, NUCKS1, FZD10, HNRNPU, ENSG00000269476, ENSG00000257355, MYBPC1, RPS6KB1, ENSG00000215177, ENSG00000270149, FAM204A, URM1,
CRYGS, MIF4GD-DT, ZFHX4, ENSG00000249679, ARHGAP42-AS1, ENSG00000262481, LTA4H, ZNF264, CRYBG3, BATF, TEDC1, METTL23, ETV1, CSE1L-DT, SOCS2, BMP4, ARID1B, SET, HMGN4, NEU2, ENSG00000248278, NRP1, TMEM221, ENSG00000271849, RRAS2,
BEX3, SERINC3, COX15, COMT, NPTXR, SLC68A1, DLEC1, CCM2L, LYPLA2, AHNAK, C3orf36, XKR4, SRGAP3, TMEM167B, FBXL4, NHSL3, EFNB1, LOC100422418, ENSG00000255672, ENTPD1-AS1, BOK, EN2, VIRMA-DT, SLC6A12-AS1, KDM5A,
GJA4, MMACHC, SAXO3, MIR3939, AP4M1, C10orf143, ADRA1B, LYSMD3, AC009309.1, NHSL2, WIPF2, ELOVL2, ENSG00000259717, CRACR2B, PRPSAP2, ENSG00000253865, EBF3, PSMA5, CCND1, ENSG00000267261, AL137856.1, UNK, CARTPT, LOC100507562, ALG8,
RN7SL789P, SUGP1, APOBEC3B, ENSG00000277040, NAXE, PTPRT-DT, OSBPL9, FGF9, RUNDC1, MIR4801, AL590133.1, SYCP2, DTL, SNORD38B, ENSG00000180015, WWC3, BARX2, ENSG00000228175, OTOA, CHGA, TACC3, PHACTR4, BTBD17, SLC8A3, SNF8,
TMEM11, BRPF3, RBM3, RPS6, TNNI2, MAGI1, AC019131.1, CPSF2, CEP152, AL133396.2, KHDC1-AS1, SNORD13, MRPL9, PIGB, LXN, FBXO8, AKAP2, ZNF853, ZNF224, ANKHD1-EIF4EBP3, ZNHIT3, WDR24, LPIN2, MPI, BRINP3,
ZNF185, FER1L6-AS2, ASB12, LOC124905119, RAD51AP2, ENSG00000223458, GFI1B, PEPD, PROSER3, FAM13A, JAK2, PPFIA3, DCP1A, EIF3L, SETD1A, TSG101, RAD17, ENSG00000258048, SPG21, RPS6KA2, ZFP62, RSRC2, FAM187A, TCAF1, SCAPER
